Organism: Homo sapiens
Source: Gene Ontology annotations
Aspect: biological process
Evidence codes: IBA biological aspect of ancestor; IEA electronic annotation; IMP mutant phenotype; ISS sequence or structural similarity

Genes annotated directly (4):
- DKKL1 (dickkopf like acrosomal protein 1): involved in, ISS
- FANCD2OS (FANCD2 opposite strand): involved in, ISS; IBA
- GGCX (gamma-glutamyl carboxylase): involved in, IEA
- WNT4 (Wnt family member 4): involved in, IMP PMID:12949260; IEA

GO term: negative regulation of testosterone biosynthetic process
Any process that stops, prevents, or reduces the frequency, rate or extent of testosterone biosynthetic process.
Identifier: GO:2000225
Parent terms: is a negative regulation of steroid biosynthetic process; is a negative regulation of small molecule metabolic process; is a regulation of testosterone biosynthetic process
Regulates: negatively regulates testosterone biosynthetic process
